Abnormal facial expression
Homo sapiens, Human Phenotype Ontology gene annotations

Identifier: HP:0005346
Parent terms: is a Abnormality of the face
Child terms with annotated genes: Decreased facial expression (168); Disturbance of facial expression (36)

Genes with this phenotype in their diseases (1):
- HPSE2 (heparanase 2 (inactive)): urofacial syndrome type 1 (OMIM:236730)

Further genes annotated to more specific terms (201):
ABCD3, ACTA1, ADH1C, ALDH7A1, ASXL3, ATCAY, ATP13A2, ATP1A2, ATP1A3, ATP6AP2, ATP6V1A, ATP7A, ATXN2, ATXN3, ATXN8, ATXN8OS, BCL11B, CACNA1A, CC2D1A, CCDC174, CERT1, CLTC, CMPK2, CNTNAP1, COL25A1,
CP, CREBBP, CRELD1, DCTN1, DDHD2, DLK1, DMXL2, DNA2, DNAJC13, DNAJC6, DNM2, DNMT3B, DOT1L, DPM2, DST, DUX4, DUX4L1, EBF3, EIF2AK2, EIF4G1, EP300, ERGIC1, FA2H, FBXO7, FKRP,
FKTN, FMR1, FRG1, FTL, GABRA1, GABRG2, GATAD2B, GBA1, GFM2, GIGYF2, GIPC1, GLE1, GLI3, GMPPB, GOSR2, HACD1, HLA-DQB1, HOXB1, HSPG2, IRF6, ITGA7, ITPR1, JAM2, KCNH1, KCNJ6,
KCNK3, KCNK9, KCNQ2, KCNQ3, KLHL41, KNSTRN, LAMA2, LARGE1, LRIG2, LRP12, LRRK2, MAP3K20, MAPT, MECP2, MED16, MEG3, MRE11, MSTO1, MSX1, MT-TT, MTMR14, MYH2, MYH3, MYH7, MYL1,
MYL2, MYMX, MYORG, NAA60, NEB, NECTIN1, NEUROG1, NOTCH2NLC, NR4A2, NUTM2B-AS1, PABPN1, PAN2, PANK2, PAX6, PCDH19, PDE2A, PDGFB, PDGFRB, PIEZO2, PIGA, PIK3CD, PLA2G6, PLAA, PLPBP, PLXND1,
PMP22, PNKD, PNPT1, PODXL, POLG, POLG2, POMT1, POMT2, PPFIA3, PRDX3, PRNP, PRRT2, PTRH2, PTRHD1, PURA, PYROXD1, REV3L, RILPL1, RIPK4, RNU2-2, RRM1, RRM2B, RRP12, RTL1, RYR1,
SCN1A, SCN1B, SCN2A, SCN9A, SCYL2, SELENON, SGCB, SLC16A2, SLC18A2, SLC20A2, SLC25A4, SLC30A10, SLC39A14, SLC52A3, SLC6A3, SLC6A8, SLC6A9, SLC9A7, SMCHD1, SNCA, SNCAIP, SPR, SPTBN4, STAC3, SYNJ1,
TAFAZZIN, TANGO2, TBCK, TBP, TECPR2, TH, TK2, TNNT1, TNPO2, TOP3A, TP63, TPM2, TPM3, TRIM32, TTR, TWNK, TXNL4A, UBA1, UBA5, UBE3A, UFC1, VAMP1, VPS35, VPS41, WARS2,
XPR1
